Disease: infantile onset multisystem autoimmune disease 5
Species: Rattus norvegicus
Database: Rat Genome Database disease ontology annotations
Description: An infantile onset multisystem autoimmune disease characterized predominantly by neonatal-onset type 1 diabetes mellitus due to complete insulin deficiency that has material basis in homozygous mutation in the PDL1 gene on chromosome 9p24.
Identifier: DOID:0061164
Parent terms: is a autosomal recessive disease; is a infantile onset multisystem autoimmune disease
Evidence codes: ISO sequence orthology

Genes annotated directly (1):
- Cd274 (CD274 molecule): ISO from ClinVar; ISO from OMIM
